Organism: Homo sapiens
Source: Enrichr library GO Biological Process 2026
Set type: genes annotated to a Gene Ontology biological process
Resource: http://www.geneontology.org/

Genes (46):
CAMSAP3, ERBB2, TRIM36, CYLD, MID1, ATF5, MAP4, MAP10, PRKAA2, MAP2, WDR62, BICD1, MAPT, KLHL42, APC, EFNA5, TAOK1, MAP6D1, FNTB, DIAPH1, GSK3B, IGBP1, AURKA, HDAC6, MACF1,
MAP6, MEMO1, CCNL1, EPHA3, TPPP, CDK2AP2, SNCA, CDK11B, GSK3A, MARK4, MARK2, PRKAA1, FNTA, BICD2, IFT54, CLASP2, PRKACA, CDK11A, CCNL2, FAM107A, ROCK1

Gene list: Regulation of Microtubule-Based Process (GO:0032886)
